Organism: Homo sapiens
Source: DisGeNET, all sources
Class: Disease or Syndrome

Score below 0.1, mostly text-mined (11):
CRP TNFRSF8 ESR1 IL10RB PTEN CXCL5 STAT6 CABIN1 ACAD8 IMPACT MIR4284

Disease: Pediatric ulcerative colitis
UMLS: C2931173
